# Ankrd28

Organism: Mus musculus
Source: miEAA, miRTarBase mature

microRNAs (15):
mmu-miR-1958 mmu-miR-297a-5p mmu-miR-3065-5p mmu-miR-3102-5p mmu-miR-323-5p mmu-miR-324-3p mmu-miR-3471 mmu-miR-34a-5p mmu-miR-34b-5p mmu-miR-34c-5p mmu-miR-449a-5p mmu-miR-449b mmu-miR-449c-5p mmu-miR-466q mmu-miR-5135
